Organism: Caenorhabditis elegans
Source: WormEnrichr library Anatomic Associations WormBase 2018
Set type: genes associated with an anatomical structure

Genes (22):
add-1, C33A12.4, cam-1, ceh-10, che-7, dkf-2, egl-4, flp-12, glr-1, hlh-34, ida-1, inx-12, inx-18, inx-8, lin-11, rig-1, ser-5, tab-1, unc-103, unc-42, unc-7, unc-9

Set: AVJR(WBbt:0003846)
